GO term: GMP catabolic process
Species: Sus scrofa
Database: Gene Ontology annotations
Description: The chemical reactions and pathways resulting in the breakdown of GMP, guanosine monophosphate.
Identifier: GO:0046038
Synonyms: GMP breakdown; GMP catabolism; GMP degradation
Parent terms: is a purine ribonucleotide catabolic process; is a purine ribonucleoside monophosphate catabolic process; is a GMP metabolic process
Aspect: biological process
Evidence codes: IEA electronic annotation; ISS sequence or structural similarity

Genes annotated directly (1):
- HPRT1 (hypoxanthine phosphoribosyltransferase 1): involved in, ISS

Genes annotated directly: involved in, IEA (5):
GDA, NT5C, NT5M, URAD, XDH
